# ERVV-1

Organism: Homo sapiens
Source: miEAA, miRTarBase mature

microRNAs (7):
- hsa-miR-4775
- hsa-miR-4438
- hsa-miR-4787-3p
- hsa-miR-590-3p
- hsa-miR-7151-3p
- hsa-miR-6504-3p
- hsa-miR-4735-5p
